Organism: Nakaseomyces glabratus CBS 138
Source: Gene Ontology annotations
Aspect: molecular function
Evidence codes: IDA direct assay

Genes annotated directly (1):
- CNH1: enables, IDA PMID:20942808

GO term: potassium:proton antiporter activity
Enables the transfer of a solute or solutes from one side of a membrane to the other according to the reaction: K+(in) + H+(out) = K+(out) + H+(in).
Identifier: GO:0015386
Synonyms: potassium:hydrogen antiporter activity
Parent terms: is a solute:potassium antiporter activity; is a metal cation:proton antiporter activity
